Disease: severe congenital neutropenia 2
Species: Homo sapiens
Database: Rat Genome Database disease ontology annotations
Description: An autosomal dominant severe congenital neutropenia that has material basis in heterozygous mutation in the GFI1 gene on chromosome 1p22.1.
Identifier: DOID:0112131
Synonyms: SCN2; severe congenital neutropenia, autosomal dominant 2
Parent terms: is a autosomal dominant severe congenital neutropenia
Evidence codes: EXP inferred from experiment; IAGP association of genotype and phenotype

Genes annotated directly (3):
- GFI1 (growth factor independent 1 transcriptional repressor): EXP from CTD; IAGP from ClinVar; IAGP from OMIM; 5 more
- HIVEP2 (HIVEP zinc finger 2): IAGP from ClinVar PMID:25741868
- TEK (TEK receptor tyrosine kinase): IAGP from ClinVar PMID:25741868
